Organism: Mus musculus
Source: miEAA, miRTarBase mature

microRNAs (8):
- mmu-miR-141-3p
- mmu-miR-181a-5p
- mmu-miR-340-5p
- mmu-miR-344d-3p
- mmu-miR-344e-3p
- mmu-miR-375-3p
- mmu-miR-410-3p
- mmu-miR-5101

microRNA set: Elavl4
